ZERANOL
Homo sapiens, Harmonizome dataset DGIdb Drug Targets 2026

Link: https://dgidb.org/results?searchType=drug&searchTerms=ZERANOL
Set type: drug
Association: protein-drug associations by data aggregation and curation
Measurement: association by data aggregation

Genes (7):
- HSP90AB1 (heat shock protein 90 alpha family class B member 1)
- RORC (RAR related orphan receptor C)
- HSP90AA1 (heat shock protein 90 alpha family class A member 1)
- ESR1 (estrogen receptor 1)
- ATAD5 (ATPase family AAA domain containing 5)
- CYP3A4 (cytochrome P450 family 3 subfamily A member 4)
- AR (androgen receptor)
